Organism: Macaca mulatta
Source: Gene Ontology annotations
Aspect: biological process
Evidence codes: IBA biological aspect of ancestor; IEA electronic annotation

Genes annotated directly (2):
- KASH5 (KASH domain containing 5): involved in, IBA; IEA
- ASPM: involved in, IEA

Further genes annotated to more specific terms (40):
ANKFN1, ARHGEF2, CCDC66, CDK5RAP2, CENPA, CLASP1, CLASP2, DCTN1, DYNC1H1, ENKD1, GJA1, GPSM1, GPSM2, HDAC3, HTT, ITGB1, KAT5, KPNB1, LLGL1, LLGL2, MAPRE1, MISP, MOS, NDC80, NDE1,
NDEL1, NSFL1C, NUMA1, NUSAP1, PAFAH1B1, PKHD1, SKA1, SKA2, SKA3, SPDL1, SPIRE1, SPIRE2, UBXN2B, ZBED3, ZW10

GO term: spindle localization
Any process in which is the spindle is transported to, and/or maintained in, a specific location.
Identifier: GO:0051653
Synonyms: establishment and maintenance of spindle localization; spindle localisation
Parent terms: is a cell cycle process; is a organelle localization
Child terms with annotated genes: establishment of spindle localization (40)
